Organism: Mus musculus
Source: TransmiR v3, literature

Activated microRNAs (2):
- mmu-mir-200c: PMID 22993445
- mmu-mir-141: PMID 22993445

Transcription factor: E2f3 (E2F transcription factor 3)
